GO term: dermatan 2-sulfotransferase activity
Species: Mus musculus
Database: Gene Ontology annotations
Description: Catalysis of the reaction: dermatan-[core protein] + 3'-phosphoadenylyl-sulfate = [dermatan-sulfate] containing 2-O-sulfo-alpha-L-iduronate + adenosine 3',5'-bisphosphate + H+.
Identifier: GO:0102142
Synonyms: [dermatan sulfate]-L-iduronyl 2-Osulfotransferase activity
Parent terms: is a dermatan sulfotransferase activity
Aspect: molecular function
Evidence codes: IEA electronic annotation; ISO sequence orthology

Genes annotated directly (1):
- Ust (uronyl-2-sulfotransferase): enables, IEA; ISO
